# Pituitary hormone deficiency combined 2

Organism: Homo sapiens
Source: Enrichr library Rare Diseases AutoRIF Gene Lists
Set type: genes associated with a disease
Resource: https://amp.pharm.mssm.edu/geneshot/

Genes (158):
SHH FAS NR0B1 MAPDA CYP21A2 ZIC2 CAD STH TTR CLCN5 IGF1 GHRHR PTH CRP NPS TLE5 PSD NUCLEOLIN PCNA HPD PAX7 INS GLP1R ERBB2 POU1F1
HESX1 PITX2 GNRH1 URAHP GLI2 CYP3A4 GLI3 CGA CR2 PDCD1 AKT1 SATB1 SOX3 SIX3 SP1 SHBG NPY PRL TG CLC GHRH IGHD CEBPA UCP1 SRD5A2
AGA HES1 TRH HMGB2 SECISBP2 TRPS1 BRAF SRC LIM2 IGSF1 REN NFKB1 SMS NCOA1 BCR PAH TPO TBX19 LOX CDKN2A LHX3 IGFALS PROP1 MAF MTOR
HBA1 AVP AGRP CD4 AIDA HDC MBP PITX1 GHSR RIOX2 CETP LCAT CYP3A5 PREP JAK2 MED1 RACK1 IGF1R CTLA4 HP AQP1 CYP19A1 AQP3 RIDA PROK2
IHH FH ANG F8 CD5 AGT GAL SMPD1 SRY ARC SKP2 OTX2 CYP11B1 LMAN1 PRLR IVL SMPD2 PROKR2 PLTP EED IGFBP3 CRH POMC TNF NFKB2
CYP17A1 CA2 SHOX MAPT PIP HLA-B FETUB CASP3 MECP2 ISL1 PURA AQP2 TYR SMPD3 BAD LHX4 AMH BMP2 SOX2 NF1 BMP4 GHR MARS1 VIP SIX6
GH1 PITX3 FGFR1 STAT3 STAT5B CYP27B1 TGIF1 SERPINE1
